Organism: Homo sapiens
Source: ChEA3 tissue library, heart
Content: genes co-expressed with the factor in samples of this tissue

Co-expressed genes (300):
IRX6, BCKDHA, LURAP1, ARHGEF10L, MASP1, EEF1A2, ATP1B1, PPP1R3F, ZSCAN18, JPH2, OGDH, GALNT17, PYGB, RDH13, NECAB3, IDH2, ACO2, GRM1, CAND2, FXR2, EEFSEC, SMYD2, NDRG4, PPP1R26, POMGNT1,
CRIP3, MFN2, UNC45B, SYTL3, MINDY1, ENO3, MIEF2, CLUH, PANK4, ESRRB, IRX3, HOOK2, COL23A1, DNAJA3, MTFR1L, THRA, PDK2, MYBPC3, ABTB2, PKP2, PFKM, ZNF853, SEMA6C, GYS1, DLAT,
TMEM201, MCCC2, PDZRN3, ELAC2, HCN2, NCAM1, ADCY5, SNTA1, SCMH1, SLC25A42, PCYT2, PACSIN3, ATP5F1B, PROB1, ECSIT, REPIN1, CFAP61, CCDC69, KRABD3, ART3, RILP, TACO1, TRIM54, SMPX, ATPAF1,
DMPK, KCNH2, APBB1, MYL3, SLC12A7, MOAP1, RCAN2, KLHL30, MAPKAPK2, SPG7, SLC35F1, SDHA, MPP2, MAOB, SLC25A4, B4GAT1, DAB2IP, PPP1R12C, TNNC1, TUFM, ACADVL, SLC4A3, ALKBH5, ACAD8, SRPK3,
DMAC2, MACROD1, GOT2, ZNF219, YBX3, SLC26A9, MYO18A, LRIG1, PHF2, ACADS, CES2, CLTB, AUH, BCAT2, GCAT, DGLUCY, NIPSNAP3B, SCN5A, USP2, OBSCN, HSPB7, GMPR, SLC25A12, TMEM143, ECH1,
COX10, ZBTB42, TTC38, CASZ1, TLE5, MYO18B, MAPKAPK3, PGM5, INPP5J, RPL3L, TYRP1, CASKIN2, SVIL, ALAS1, CYC1, SCN2B, SRL, ALPK3, GATB, PDHA1, CHKB-CPT1B, ITGA7, TSPAN18, CPT1B, TNNI3,
DDO, AGFG2, BCKDHB, IL11RA, KIF1C, RASSF4, RAD23A, ETFB, KBTBD12, DLST, AKAP1, ADAMTSL5, ALDH4A1, ACTR1B, HACD1, ASAH1, SYN1, LRRC49, NDUFS8, PRKN, TMEM53, TFEB, DGKG, LRRC20, ANXA11,
RNF31, ROGDI, OLFML2A, MLH1, SPEG, NDUFA10, AIFM1, FBXW5, TMEM38B, MIR1199, ACSS2, NKX2-5, ATP1A2, LDHD, MAP3K3, FXN, HSPB2-C11orf52, MYH14, GHITM, COX18, SYNDIG1, UQCRC1, SOBP, POLRMT, MITF,
ATP5F1A, PGM1, DRC4, PTP4A3, PAQR9, ASB2, MRPL15, CLCN4, HADHA, KALRN, GATA2, PPP2R1A, FHL2, ZBTB47, TMEM120A, CIAO3, PACSIN1, TARS3, ADPRHL1, TRAPPC12, FABP3, ZNF76, GOT1, ZER1, MYL2,
MEF2D, ULK3, STYXL2, HOGA1, TNNT2, TARS2, TRIM63, TMEM164, SLC20A2, MRPS18B, DUSP26, IPO13, GNG7, AC007325.4, NDUFS2, TRAPPC9, ABR, LDB3, BZW2, MARK2, CRAT, CMC4, UQCRFS1P1, ACTN2, JUP,
PKIA, NEURL2, NUBP1, AP3S2, PTGES2, MIB2, SYNPO2L, OBSL1, NUDT16, LYNX1, DELE1, USP13, ARAF, DHTKD1, RAB4A, SLC2A4, MADD, FDX1, BSG, AGK, NDUFV1, UBE2QL1, MIGA2, EPN2, MPC1,
PPP2R5A, GYPC, FCSK, DLD, MYOM1, SH2D3C, CHCHD3, DPP3P2, CRIP2, ANKS1A, TRMT2B, RAB6B, HAPLN2, DUSP3, SLC25A11, BCO2, NFYC, DCXR, CS, GPD1L, SLC6A8, PITPNM1, ST3GAL3, SNAP47, RNF115

Transcription factor: IRX5 (iroquois homeobox 5)
